Organism: Homo sapiens
Source: ChEA3 tissue library, brain
Content: genes co-expressed with the factor in samples of this tissue

Co-expressed genes (300):
GS1-304P7.1 NXPH1 AMZ2P1 ARX TPTE2P5 TUBB8 SLC22A7 RP11-124L9.2 MAB21L3 ERLEC1 SRSF9P1 FABP2 TRAPPC3L RP11-168A11.4 PRSS53 TPH2 RFFL TPR TMEM65 HTRA4 JAM3 DOCK11P1 DDHD2 ITGBL1 NAALAD2
CFL1P1 MAGI2 ZNF519 RP11-226E21.4 LSM11 ZNF518B ZDHHC15 TPRG1 MED7 AFF2 PGBD2 SMC2 TDRD3 XRCC4 AFG2A AKAP9 RP11-119F19.4 AC087650.1 SETD1B IL3RA MGME1 ACTG1P11 ACTG1P2 MRFAP1L1 QARS
TIGD1 DLX1 SLC5A1 MYLK3 ERVFRD-1 AL023806.1 PROSER3 DGKE CH17-472G23.2 RP13-580B18.1 ZNF772 EFHC1 APOF PRDM5 ACSM2A ACSM2B CCDC90B CCDC122 P3H3 BMS1P1 UBR3 ERVW-1 IQCF3 XKR4 CCDC14
ZNF334 MARCKS CCDC125 RDH16 LINC00933 JAKMIP2 LHX6 CYSLTR2 ZNF471 REXO1L1P ZKSCAN8 MRPL49P1 LBX1 RP5-1107A17.2 RPL30P2 TEX35 RP3-520B18.1 AK9 AC009060.1 HMGB3P10 POGK OR7E162P ANKRD20A19P DLEU1 TCAF2
KYNU SRGAP2C ZNF286A PALB2 TMEM184A MPV17L PLPP5 CTC-421K24.1 ZBTB8OSP1 CTD-3148I10.9 TMEM182 WASHC2A NBEAL1 CHP1 SMG1P4 FBXL20 TIGIT LRP12 MUC20 SPACA7 CHMP2B FRMD4B RSF1 SFT2D2 ADAM32
PHC3 FBXO15 RPL3L PCED1CP XRN1 ADIPOR1P1 MRPL9P1 TRPV1 PCDHA9 TBC1D31 NLRP13 RASGRP4 HTN1 ZNF7 SLC37A2 NPAP1P3 UTS2B DCUN1D2 RP11-455G16.1 RP11-347H15.2 RP11-113D6.10 CCDC169 ZNF286B PLEKHG7 TMEM212
ZFX EIF4E ZNF148 APOL4 TMEM33 RIMKLB CTB-31N19.2 FRYL PCDHA4 VPS8 PYY FNDC3B C4BPB TP53BP1 STK33 ALPK1 NOS1 POTEC SLC39A9 SRD5A1 NPIPA7 SLFN12L HSD17B2 FFAR1 TNRC6B
AKR1B15 AC013267.1 CFAP206 SAP18P1 FRK RP1-76C18.1 RP11-848P1.9 ADAMTSL3 ARHGAP15 SHC4 KIFAP3 PRSS38 MAFB MRPL42 SEPTIN7P2 FAM47E-STBD1 NXNL2 NPIPA8 SBNO1 SUCLG2P4 AC244489.1 SPICE1 FUBP1 CFAP69 TFPI
TLK1 FGF5 FCRL5 KCNMB3 ATP1A4 AP002962.1 LDHAL6CP PPP6R3 POGZ ZNF529 TOR1AIP2 ZNF321P IFNA17 ZNF397 RP11-341N2.5 RP11-484L7.2 MYADML EXOC2 ATP10B POPDC2 TBCK RPAP2 MORC4 ZNF638 CCNC
SIGLEC10 ANKRD10 OR8B9P EXOGP1 KLHL28 NBEA HMGA2 RNF185 MLANA CYP2C9 EIF4A1P7 INTU CCDC172 ZMYM2 CTD-2290C23.1 OR5BS1 POLR1HASP BRD3 RP11-307A17.2 GPN1 MSANTD1 ARID1B NRXN1 DUSP6 CD96
HCAR1 RNF217 S100PBP DCLRE1C MED6P1 OFD1 AC078899.4 TBC1D8B ZBTB22 LINC02898 FAM241A WAPL CATSPERB SALL4P1 EYS AVPR1B MIPOL1 CNEP1R1 ZC3H11D CTTN ATP9B D2HGDH SEMA6A XX-CR54.1 FABP5P4
DUSP4 TPTEP1 FMO5 ZNF292 U2SURP TIMCCP1 TMEM41B ZNF225 NCOA3 TECRL AC093642.5 PCDHA10 DELEC1 IGDCC4 ZNF382 RASEF KLRD1 PATE4 BCRP1 FCRL3 CBX5 SLC7A9 WDPCP RP11-356K22.1 CCDC88A

Transcription factor: ZNF852 (zinc finger protein 852)
